Organism: Homo sapiens
Source: Probes & Drugs

Targets (15):
- KDM4E (lysine demethylase 4E): biochemical pActivity 4.45
- ALDH1A1 (aldehyde dehydrogenase 1 family member A1): biochemical pActivity 4.4
- CYP1A2 (cytochrome P450 family 1 subfamily A member 2): biochemical pActivity 6.1
- CYP2C9 (cytochrome P450 family 2 subfamily C member 9): biochemical pActivity 5.5
- HPGD (15-hydroxyprostaglandin dehydrogenase): biochemical pActivity 4.4
- CYP2C19 (cytochrome P450 family 2 subfamily C member 19): biochemical pActivity 6.7
- CYP3A4 (cytochrome P450 family 3 subfamily A member 4): biochemical pActivity 5.0
- HSD17B10 (hydroxysteroid 17-beta dehydrogenase 10): biochemical pActivity 4.4
- RORC (RAR related orphan receptor C): biochemical pActivity 4.5
- RECQL (RecQ like helicase): biochemical pActivity 5.5
- TSHR (thyroid stimulating hormone receptor): biochemical pActivity 4.8
- MAPT (microtubule associated protein tau): biochemical pActivity 4.8
- CYP2D6 (cytochrome P450 family 2 subfamily D member 6 (gene/pseudogene)): biochemical pActivity 4.6
- LEF: biochemical pActivity 4.9
- TDP1 (tyrosyl-DNA phosphodiesterase 1): biochemical pActivity 5.3

Compound: PD132407
